autosomal recessive congenital ichthyosis 10
Homo sapiens, Alliance of Genome Resources disease annotations

An autosomal recessive congenital ichthyosis characterized by generalized ichthyosis, moderade erythroderma, palmoplantar keratoderma and hypergranulosis that has material basis in homozygous mutation in the PNPLA1 gene on chromosome 6p21.

Identifier: DOID:0060719
Synonyms: ARCI10; Ichthyosis, PNPLA1-related; PNPLA1-RELATED CONDITION
Parent terms: is a autosomal recessive congenital ichthyosis
Evidence codes: IAGP association of genotype and phenotype; IEA electronic annotation

Associated genes (1):
- PNPLA1 (patatin like domain 1, omega-hydroxyceramide transacylase): implicated via orthology, IEA based on Pnpla1 (Mmu) | implicated, IAGP
